combined pituitary hormone deficiency 4
Homo sapiens, Alliance of Genome Resources disease annotations

A combined pituitary hormone deficiency that has material basis in heterozygous mutation in the LHX4 gene on chromosome 1q25.

Identifier: DOID:0061017
Synonyms: combined pituitary hormone deficiency with or without cerebellar defects; CPHD4; LHX4-RELATED CONDITION; short stature, pituitary and cerebellar defects, and small sella turcica; short stature-pituitary and cerebellar defects-small sella turcica syndrome
Parent terms: is a autosomal dominant disease; is a Multiple Abnormalities; is a combined pituitary hormone deficiency
Evidence codes: IAGP association of genotype and phenotype

Associated genes (1):
- LHX4 (LIM homeobox 4): implicated, IAGP
